Pathway: Alpha9 beta1 integrin signaling events
Species: Rattus norvegicus
Database: NCI-Nature Pathway Interaction Database, Enrichment Map gene sets
Note: members projected from human orthologs

Genes (23):
Fn1, Paox, Itgb1, Itga9, Vegfc, Csf2, Pxn, Vegfa, Sat1, Spp1, Nos2, Tgm2, F13a1, Vcam1, Adam8, Src, Adam2, Adam15, Kcnj15, Adam12, Bcar1, Rac1, Vegfd
